Organism: Homo sapiens
Source: ChEA3, ENCODE ChIP-seq library
Content: genes bound by the factor in one ENCODE ChIP-seq experiment

Putative targets (1814):
AMZ2 ZNF271P MED11 GPATCH11 TFG FBXO7 TBC1D5 CHPF CBX5 SMAP1 CLGN AKIRIN2 TBK1 RBMX2 TAB3 HOOK1 PPM1K GMEB2 NAPB FKBP1A DNMT1 TBC1D7 UBAC2-AS1 CCNF SPPL3
RPS5 ALAS1 RER1 SNX4 LINC00467 ZNF175 EXOSC8 LYAR COPS5 UPF1 PTK2 BAG4 KDM5C BLOC1S5 ZNF658 CYTH2 IFNAR1 PASK RBM14 IFT54 TRADD SVBP PTEN PEX16 TRAPPC3
MMADHC EXOG CTSL COMMD8 SLTM EED FLYWCH1 MRFAP1 BCKDHB UNK JAM3 KDM8 GPR19 TIPARP FAM133B NDUFAB1 CDCA2 SCML1 NDEL1 VPS4B NUP107 TMEM70 INTS2 CDS2 HSPD1
OAZ2 NPRL2 ARRDC3 MINK1 CDNF MED9 SIRAL1 C1GALT1C1 CCSER2 CDKL3 CENPO MRPS33 ZBED4 KIF20B TBCA GNG5 PSMA4 FIS1 FAM13B GRK5 EIF4E2 POLR2A CNST RBBP7 VHL
NR2C2AP TRAM1L1 RSL24D1 CIPC AKAP17A KLHDC3 RBM14-RBM4 NDUFS6 NUDCD2 DCAF6 CLIC4 NSMCE2 MILIP SLC30A5 SPECC1L THOP1 PSAP IQCC MKNK1 ZNF571 HMMR EIF1 PARD6B ANAPC7 RPL19
GTPBP8 LYPLA1 NFIA RHEBL1 RSPH3 YIF1A EIF4H TDP1 GDPD1 CSTF1 LSM1 ENO1 KAT7 GMNN ZDHHC16 ZNF30 CDKAL1 ARSK ATRN ANLN HNRNPM ARHGAP44 MYO9A NPLOC4 FASTKD2
PDCD4 SRP68 THAP7-AS1 SLC37A4 TFDP1 DHX15 CC2D1B DPH6 CEP19 KRTCAP2 ATAD3A ZNF428 RIOK2 TMEM65 RAB35 AXDND1 CBY1 PHF14 TSPAN12 RAB14 PURG HINT1 NANP TENT2 PGAP1
SUPT4H1 PIGH HSPA4L SEC24C ZBTB21 UBE2D4 EEF1D POFUT4 CCNE2 RABIF DAZAP1 IL4I1 SLC3A2 TERF2IP LIG3 ENTPD6 NAA80 RAB8A NCOA5 TAF7 EML4 ZNF286A SNURF ARL1 BYSL
MIR639 DHX34 TOMM20L PLEKHA8 ARMC6 BUB1 DLD LRRC58 HELQ SSB IBA57 MIR1908 IPO9 KIF3A DHX8 PRP4K KIF22 ZNF800 MRPL14 GPBP1L1 SLC67A2 RPS6KB1 KDM2A DPF2 MEST
TRIT1 FKBP2 DDX27 MRPL24 PPP5C ARL3 MRPL12 ACTR1A INTS3 XRCC1 NOMO2 RPS16 USP5 PIGV FIGN BPNT1 MIR3678 KIF6 D2HGDH HEMK2 RNF139 CEP85 ATG5 GAPVD1 EHMT1
S100A13 ZMYM1 IP6K2 PAPOLA NCBP2 ZWINT TOP1 SLC39A10 LSM11 MBD1 ASRGL1 ARL5A LINC01530 SRPK1 LTO1 FBXO46 SNRNP70 CCT8 DESI1 GMCL1 RAB1A ACOT13 LAGE3 CREM DIP2A
SDHB MIR1539 DDX41 CHMP3 MED20 ARHGEF18 PARP3 EZH1 USP21 ARHGDIA KXD1 VAPB ZSCAN30 NR2C1 NDUFB4 LPXN SF3B2 POU2F1 FBXL8 TPCN2 ALDH16A1 NSUN2 PSENEN IFT122 TBCB
ZNF624 DDX11 GOPC SLC2A4 RAB1B SPAG8 FBL B9D2 SLC12A6 PIP5K1A ZNF497 INTS4 CTU1 DAAM1 PSPC1 POLR2J3 RABGAP1 SMC4 PCMTD2 LPCAT1 VPS13A CCDC167 ZBTB49 ABCA17P WDR18
TMEM41B SLC25A51 MIS18A MIER1 NAT9 AKAP8 KATNIP PKMYT1 WDR12 SCAMP2 PIGA RPS13 RAPGEF6 STRADA DNAJC13 SPRYD7 G3BP2 RAB30 MOGS AP3B1 PLPP3 EIF3E FGFR1OP2 PDIA5 EIF1AX
ZNF391 CCL15 RGS19 MRPL32 TMF1 STK38 ING1 MIR4754 ARAF ENDOG FIP1L1 ATAD1 URGCP UBE2R2 TMEM72-AS1 MAN1B1 NFXL1 DHX9 ZNF251 MEMO1 REXO2 XRCC6 CASTOR3P MRPL36 NBPF3
TMX1 NAMPT IFT80 TTC3 COX6C INTS5 PINK1 EIF2S2 PPCS MRPL54 SIL1 MIB2 DCAF11 JAG1 HYAL3 HSDL2 LAMB1 ARF4 IRGQ SIX5 RAB3GAP2 TMEM14A PPM1D MDH1B PTRHD1
INPP5K BTBD7 SDHAP1 CDC42 PLD3 AATF SAYSD1 STARD7 PAICS GRPEL2 GPD1L TOMM7 BTBD9 DNAJC25-GNG10 SKP2 SFI1 SND1 NOP2 DTL PTPA PNN SDHAP3 RNGTT DYNLRB2 AUH
ATXN7L3B IDE STRN3 RPL7 ZNF12 FZD4 DMXL2 VAPA UQCRB RFXAP TMEM143 UBE2G1 DDX39A TMEM116 UBE3D ENDOV AFTPH MKNK2 FANCL ATP6V0C SNHG8 RAD23A HCG25 SKA1 RNF38
DNAJC28 INTS13 TECR E2F6 POLR1A SFXN2 CA5BP1 PACC1 BCO2 SMYD3 PRPF3 MIR3175 PPP1R12B PRPSAP1 USP38 EIF2D ZNF528 NEIL2 GTSE1 SRSF9 AKT2 N4BP1 SYMPK PTPN4 NAGK
SRR RNF130 RAD21 TMED9 SAMHD1 SUMF2 CRIPT WDR5B RSPH14 EHD1 OCEL1 DHRS7B RABGGTB CDKN2B CDK2AP2 AEBP2 RETREG2 SRRT CPSF3 MEGF8 TTLL5 FBXO48 SPOP ORMDL1 NUP214
POT1 SRSF1 CKLF-CMTM1 FAU MBD6 TEKT4P2 LRBA MAP1LC3B NBEAL1 ANKRD26 ADIPOR2 ASB8 RAB10 NXF1 NAPG CNIH1 GTF3A XRCC2 NUP50 USP53 ASB7 MBD4 UBQLN1 TADA2B RABEP1
OSTC NF2 BTF3 EXOSC2 COQ2 SMG6 TMEM38B KIAA0513 NIPA2 GEMIN4 CFAP184 ORC6 ZNF664 RWDD2B COA4 KCTD16 MPHOSPH6 SNHG1 BCL2L11 ZC3H14 POLA1 POLR2I FXR2 CEP20 ZBTB4
USP16 DDX11L2 MAP2K7 FBXO5 TRNAU1AP TMEM43 TCF25 MRPL10 CCDC93 STK11IP GBA1LP FLYWCH2 RPS12 AKT1S1 HARS2 UBXN4 TAF6 ZDHHC12 ATP6V1G1 CNOT4 SPEN RALGPS1 RPS6KA5 PPP1CB INSIG2
PTPN2 GOLGA8B ACAA1 POLR2H ZNF285 ARPC1A PHC3 PFKFB4 ZNF764 HSPA9 RPL10 FADD WDR43 MLLT3 CFDP1 DPH3 PRPF39 SMC6 COQ10B RPL36 ATXN2L C2CD3 ISCU ZBED11 TRIM37
UPF2 NOL3 RAVER1 PTPN23 PGS1 TMEM170A XIAP MARVELD2 TMEM91 DOLPP1 IWS1 LRCH3 RBM4B MIR3936HG CASZ1 ATAD3B ZNF542P FITM2 OXNAD1 RABGGTA PIAS1 ANP32E POLI WRNIP1 CLP1
SLC16A1 ZNF883 SART1 TMEM209 BCCIP SNRPB2 FANCA CEP170 MED4 RANBP3 PRKAR2A MIR4787 ASXL2 SYNGR4 FBXO31 TTC23L MTG2 DYNLRB1 MAGI1 ZNF33B FASTKD1 HM13 EEF1A1 ESS2 ERCC6L
ARFGAP3 SRD5A1 TULP3 TMEM219 VGF WRN PABIR1 SEC23IP DNAAF1 HASPIN OSTF1 PCIF1 HILPDA EIF4B SMARCC1 KIF18A JMJD4 PTMA EXOSC5 NAT10 HDHD2 CPSF1 BTBD8 GON4L SDHD
POLR2J4 FNBP4 PTS CLOCK KCTD9 RBM12 TMEM175 ATG7 OPA1 RAB33B USF1 SIRT6 LPCAT3 SMC5 LIPT2 VMAC BCKDHA VPS35 ACP1 MDC1 DYNLT2B FGGY MGST3 APBB2 DLEU1
PELI1 FKBP1A-SDCBP2 CLDN23 NXT1 ABCB10 ARRB2 L3MBTL3 RBMXL1 DDX12P TMEM115 NDUFA12 RAMAC ZNF473 ZNF551 NUP35 CBLL1 PIGT HEATR3 AURKA UTP6 ANKRD37 EXOSC6 KYAT3 RPL26L1 MAPT
PLOD3 VCPIP1 MITD1 USP39 MRTFB KNL1 FAM151B PRDX5 SPG7 SAP30 SEC61G IQCE PCGF6 OS9 VPS26B OXSM RHOA MCRS1 RAD54B SIKE1 SLC22A5 KLHL7 CEP192 ESF1 IMMT
FAM185A ABHD10 HSPA8 USP42 EGLN2 SIVA1 MED26 UNC79 FBXW5 MORF4L1 ACTR8 PI4K2A STIM2 BORCS8 B3GALT6 NDUFB8 TBC1D25 ZNF25 CKS2 MYBBP1A PLPPR1 EEF1G RNF170 PUDP PLA2G4C
RNF149 DKC1 ASNSD1 HSPE1-MOB4 FAABTP ETFDH GRB2 PPIA ESCO1 SERTAD1 PPP1R7 PRIM1 RAD23B ARPC2 CCNT2 RNF8 TUBGCP4 XRCC5 TMED4 TNKS2 MYH7B TTC32 ATG2A DNAJB9 OTUD6B
PRRC2C GNB1L PARN TUBG2 PIKFYVE DNM1 GRHPR HAUS3 IRF3 ZNF14 MLH3 SMAP2 PPP2CA RRP1 MRPL49 BNIP3 DPY30 CACYBP GNPTG UTP20 ZNF8 SETD4 CDC42EP4 CMC1 ZNF2
DONSON COQ8A TCEANC DTYMK ABHD5 CEP104 RNF19B NFX1 ATP5ME THAP5 ATP6V1C1 AGPAT5 TOMM20 PFDN1 UTP18 ZNHIT2 TASP1 RTN3 RBM19 AP1M1 ZNF583 BBS2 SRFBP1 ACTN4 NDUFS8
NHEJ1 GNPTAB SCAP RPL13AP5 BCKDK KARS1 PPP1R12A EPS15L1 METAP1D SRSF10 CYRIB NARS2 SDHA RBM12B RBAK ING2 SNX5 PSMA2 OCIAD1 SNORD25 BTRC TMEM14B RMND1 CAHM WAC
DYNC2I1 KATNA1 CC2D1A TMEM198 MYNN DOHH CLN5 TDP2 ELOF1 ODC1 MSH2 RAB23 GTPBP10 CCNQ USO1 INTS7 ADAMTS6 NGLY1 KRI1 PCGF3 GTF3C1 SBF2 SOCS1 TIGD5 BORCS8-MEF2B
UVSSA ACAT2 POM121C CAPZA2 BSN AKIP1 DNAAF10 AGFG2 PDHB LUC7L2 PLK4 MXD3 NRF1 CDC6 YIPF5 COG6 DCAF8 ATP6V0D1 TBC1D17 ZNF526 U2AF1L4 NDUFA6 ERCC2 UNG ZNF324B
CLASP1 PHB1 NEK4 CRKL HP1BP3 SCAMP3 TMEM141 UQCR10 TWF2 CLN8 MRPS25 PATZ1 PVR CRTC1 SERINC1 CCDC90B HSDL1 LRRC42 TXNDC9 CD59 PPTC7 SEC23B CKLF PAAF1 CDC25C
ERP29 RANBP1 CYB561D2 SS18L2 CCT3 PHOSPHO2 UGGT2 TMEM106B P4HB DUSP18 MLX NAE1 HACL2 FGF12 CFAP53 KCTD13 CLCN5 ITFG2 PTGES3 VPS28 ZC3H15 PKIB ARMC8 UBE4B AKTIP
TRMT2A CHMP2B COX7A2L CCS SIRT7 MMAA COX17 SLC35D1 SNORD12C EP400P1 ZBTB17 ARF1 RPL14 VDAC3 AMACR CHAC2 ALKBH5 ATP5PO SPDL1 DBIL5P HAT1 ADAM10 SMAD4 TTLL4 SELENOT
HMGXB3 ZNF765 BSN-DT PUSL1 PHACTR4 MCRIP1 RTCA POP4 TRAPPC1 MRPL30 HNRNPC RPS29 CATSPERD DNAJC5 DIDO1 USP37 NELFCD PSMC4 ZNF484 ESRRA EEF2 FAM120B CISD1 FCHO2 ZNF554
HNRNPH1 ZNF638 RBX1 ZNF449 ZFAND2A ZNF182 IZUMO4 ZFP1 CRK DAD1 UCHL3 BAG1 PUS3 WDSUB1 NPM1 U2AF1 NUP85 ARID4B ZFYVE27 TMX3 SUGP2 SFR1 MYPOP CCDC102B SDR39U1
PHF20 SEPSECS NOB1 TRAM1 CDKN2D DNAJA3 CIB1 ADCK5 COQ3 KPNA1 ICMT NAP1L4 CSDE1 SUV39H2 PGAM1 CFAP36 ANAPC11 UROS PDCL3 CYCS ABCD3 OGA FBXO15 ATF6B SLC39A6
SLC16A13 POFUT2 DAGLB CRYBB2P1 REEP4 TRIM23 SUPT3H TIMELESS PREB SLC35A5 RBM7 PLRG1 HDLBP MAP4K3 ZMAT5 SWI5 MRPL34 HAUS8 MED18 PDXDC2P MYCBP2 SYP LRPAP1 GABPB1 SMAD5
PIGP WAPL MTHFSD HNRNPUL2 HDAC2 MARS2 LSM7 BRK1 RPL37A TMEM109 B3GALNT2 SRRM1 GOLGA1 POLA2 TOLLIP PIM3 NAA16 ENTPD5 DAW1 CBR4 TMEM187 CSE1L APLF NDUFAF4 DCP2
ZFR PALB2 GNPAT RALGDS MORN5 SNW1 GTF2A1 VDAC2 ENKUR ZNF281 UBE2T FAM234B DDRGK1 ZNF74 UBA52 CNTROB ZNF589 CEP57L1 POMT1 CBX1 SLC27A4 ABCA3 TSLIG3A TMEM161B GPSM2
CLPTM1L SF3A2 CNTLN WDR87 BBS9 ZCWPW1 KIFAP3 BIRC6 HBS1L MAFG TFB1M AFG2B LYSMD3 CNNM3 KLHL27 DCTN4 RAF1 SCAF11 SPPL2B RNF123 LINS1 UTP23 MYB DNAJC25 LRRC46
TRMT61B CBX6 SPATA4 MORN1 LYPLAL1 LSM4 FSD1L HNRNPH3 HLCS WWOX PIAS4 NARF ZNF565 SRSF7 SMIM11 TMEM127 HNRNPUL2-BSCL2 MTHFD1 TAX1BP3 RSBN1 GEN1 ZMYND12 CNTN4 HGS SPTY2D1
GPATCH8 WWP1 AGPAT1 PRKN GAK CCDC87 SSNA1 GTF2E2 ZNF527 GATAD2A CASP2 SLC36A4 GFOD2 TIGD1 AMZ2P1 PNO1 UCK1 HAUS6 DENND5A SAFB CPTP EID2B SAFB2 ATM NONO
B3GNT4 PLA2G12A SHPRH EDEM2 ARL2BP CTCF TAF1B RELA MCM2 CAPNS1 SPICE1 NAA25 GABRB1 HOOK3 LMBRD2 NCAPD3 EMC9 UQCRC1 THOC3 KHDRBS1 RAD18 GCLC CHORDC1 POLG2 BPHL
MCM6 ZNF787 GGPS1 AP2M1 YTHDC1 RIDA NDUFA8 RPL7L1 MCPH1 ARPC5 CANT1 ABLIM2 INTS11 POP7 MYL12A SMG9 PSMA3 EXT2 RAE1 EXOC8 RAB18 NDUFA5 PAFAH1B1 SINHCAF LRRC27
NPRL3 ANAPC2 ANAPC13 SPTLC1 SUFU VSNL1 PATL1 UQCC1 ERICH1 OMA1 GET1 YWHAH PITHD1 RSRC1 PAN3 ERCC6 EEF1AKMT1 RALGAPA2 YWHAG ARL16 SBDSP1 WDTC1 DUSP11 WBP2 PDP2
EIF2S1 SENP2 PWP1 LIN37 GFPT1 WDR19 DUS3L TIMM8A CDV3 SF3B1 MYCBP NADSYN1 MAPKAP1 SMARCA4 OTUD3 MIPOL1 RSAD1 PI4KA KIF2A UXS1 FAM32A DOCK3 SHMT1 TSPAN7 ALYREF
SLX4 TSEN2 CEP41 EIF5A MFAP1 FAM43B AP1S1 RETSAT ETFB PHF23 ABRAXAS1 COG2 TGDS LAPTM4A TMBIM6 RWDD1 TCP1 PCCB DEF6 NOMO3 GOLGA4 TOR1AIP1 NAA50 ZNF81 PLS1
COX5B FOSB MEAF6 POLE4 PPWD1 TENT5C SEC24D SFT2D1 SNRK MIR3178 INO80C NF1 CNOT1 KAT2A YIPF2 AKAP1 PGLS THAP7 MTCH2 DCTN6 TARS1 ZNF180 POLR2D ZNF740 CIAO1
SARS1 NUP62 SNX14 TCOF1 MGA CENPK NT5C3A COPG1 METTL22 NFU1 MOCS2 SNAP23 CCDC61 USP10 RRM2B PPP6C ATP6V1F RPS19BP1 ACAD9 RPLP1 ZMYM4 PPP2R3B CEP295 NDFIP2 SSH2
ZFYVE16 DSN1 WIPI2 FRMD8 STARD10 PPA1 UBE2K CCDC127 VPS13C EXOSC1 NKTR CYB5R4 DCPS ZSCAN32 TTC28-AS1 NDUFA3 ANAPC16 GATD1 CYTH1 SNAP29 ABI1 CMTR2 IRF2BPL MAP2K2 RPS21
CDC27 SPG11 CERS6 EAPP UBAC2 WDR44 EID2 NUDT7 KLLN CEP120 POM121 SUCLA2 TASOR2 TUBE1 UBE2V1 TPR NOL7 TBC1D20 OPRL1 EXOSC10 FGD4 IFT172 PLK1 CENPU MBD3
ZC4H2 YY1AP1 FAM24B MOK ZNF576 DYNLL1 SNHG5 TDRD7 PITPNB FBXL15 MKRN1 PTTG1IP SDCBP ZNF559-ZNF177 ULK1 TFB2M RGL1 ZMAT3 RFESD MMS19 RETREG3 ZNF548 DNM1L ZFP14 VCF1
THUMPD3 TMEM63B SIAH1 KRCC1 TP53BP2 AQP11 GSS KDM4A TRMT112 TRAPPC5 CPLANE2 XPO7 POLR2F SAP18 PPME1 TKTL2 SRSF2 RPP38 SLC25A10 RAD50 YARS2 TRMT11 DAP3 CBFB ZC3H3
PRDM4 STX1A ARMC7 ZNF483 TMED3 LHPP TMEM63A TRAPPC12 WDFY2 IFT70A TBC1D24 CFAP44 TBC1D10B PCNT MRPS12 PSME3 TAF12 NSMCE3 EIF3L PDCD2L U2AF2 GEMIN2 TMEM52 SLC35B3 MIR4469
SGTA ZCCHC7 KIAA0319 ACTR1B HSPE1 ITCH CAPN7 GNPDA2 DENND2B DCTN5 GLE1 PHF12 CNBP POLRMT TM9SF2 ZNF747 CHTOP IPO11 HARS1 CCT5 WIPF2 P3H1 SPAST UIMC1 ZFYVE19
MAVS MBD5 ZMAT2 AIFM1 BLOC1S5-TXNDC5 CARF NFYA NT5C IMPDH2 TTBK2 ROPN1L GOLGA2 PRIM2 STX12 METTL15 DNA2 NUDC THNSL1 MRPL45P2 PSMA6 NBEA RSU1 MESD BCL10 NDRG3
PNRC1 THAP11 EMC6 PAPSS1 MAD2L1 ERMAP CISD2 MRS2 USP28 SLC49A4 PMS2P3 WDR4 PDIA4 TAOK2 SEC22A CCDC150 ATP6V1D XPO5 ZNF559 NBPF1 TPX2 L3MBTL1 PGP WARS2 LUC7L
LSM14B BLOC1S2 ZNF33A ABCA5 PDCD6 CDC5L POLK MIR3610 WDR45 ZNF248 UBN2 OTULIN TOMM34 EIF2AK1 TXNL1 ZNF322 DFFB BANP DDX39B SELENOI CDC7 UBR4 RRP9 LRIF1 CCDC86
DSTN CSNK1A1 EIF3K MATCAP2 PIGF THAP8 TIMM13 TCTA DISP2 ARMC2 FARSB IRAK4 GAA SPATS2 ZBTB43 POP1 FBXO42 EXOSC9 CD320 RNF24 RPUSD4 FIGNL1 HINFP SPACA5 CNPY4
RALGAPB SBDS B9D1 CHMP5 TIA1 DHDDS APC SBF1 TPGS1 DCAF12 ITGB1BP1 ALG8 PDRG1 COL6A4P1 PTCD3 PCMT1 CCDC12 RPL13A FXR1 RAD51AP1 IP6K1 BLOC1S4 SYS1-DBNDD2 RPL5 ZMYM6
GIGYF2 MIR4738 TIMM9 FZR1 HSPA14 PTGR2 NR1D1 GTF2I CCNB1 SPC24 MRPL20 HNRNPU DEDD2 INTS10 TDG FTX DNTTIP2 EIF5B RPA2 PRRC1 PCGF1 RSL1D1 CDT1 GIT2 PUS7L
DTNBP1 CKS1B SPRY4 ATP5MC3 RBM17 KIAA0586 RPP30 SLC38A12 SDF4 SIRT5 MAP7D2 PRDX3 APBA3 MPDU1 ZNF674 PDCD6IP ZNF652 NAA38 TIMM8B AIP ABCF3 WASHC5 TUBD1 TUBG1 TMCC1
PAM16 RPP14 ERGIC3 COX6A1 ZC2HC1C SYS1 SIN3B CAB39 PLEKHJ1 ZNF37BP ZNF444 NUBP1 MEA1 MRPS18C RALBP1 FAM161B MIMS2 CERT1 PRORSD1P SKIC3 RAB4A P4HA1 ANKRD13D MORC3 UBE2D3
VPS26C ZNF174 NANS SLC60A2 HOMEZ CUTC KDM7A PARK7 CCDC97 ANGEL2 ZMYM5 GRSF1 VRK3 APRT CFL1P1 YEATS4 SHMT2 STX7 ZNF438 ELMOD3 NEIL3 SLU7 STAG1 HEATR5B HACD3
ABHD17B ODAD4 STK25 COX18 PPP2R1A CHCHD4 SRP54 ZC3H8 MBTD1 RB1CC1 POLR3H RFX1 UQCR11 DDX10 NPAT GPAA1 CABIN1 MRPL17 KLHL11 DNAJC3 BTBD3 PIGX CDC34 COQ6 CIAO3
RNF216P1 MRPL45 SIAH2 GCA TMEM106C PCNA PDXDC1 SLC35E3 TFE3 POLH XPA ABCC10 CPNE1 LIPA

Experiment (factor, cell type, genome): NRF1 HEPG2 HG19
